# Carcinoma of the vocal tract

Organism: Homo sapiens
Source: Enrichr library Rare Diseases AutoRIF Gene Lists
Set type: genes associated with a disease
Resource: https://amp.pharm.mssm.edu/geneshot/

Genes (11):
EGFR GAL GAN LGALS1 LGALS3 NME1 NODAL PTH SRI TF TG
